# TG(20:3n6/22:1(13Z)/20:4(8Z,11Z,14Z,17Z))

Organism: Homo sapiens
Source: Harmonizome dataset HMDB Metabolites of Enzymes
Set type: metabolite
Association: protein-metabolite associations by manual literature curation
Measurement: association by literature curation

Genes (34):
- APOA1 (apolipoprotein A1)
- APOA4 (apolipoprotein A4)
- APOA5 (apolipoprotein A5)
- APOB (apolipoprotein B)
- APOC3 (apolipoprotein C3)
- APOE (apolipoprotein E)
- CD36 (CD36 molecule (CD36 blood group))
- CEL (carboxyl ester lipase)
- CES1 (carboxylesterase 1)
- CETP (cholesteryl ester transfer protein)
- CPT1A (carnitine palmitoyltransferase 1A)
- CPT1B (carnitine palmitoyltransferase 1B)
- CPT2 (carnitine palmitoyltransferase 2)
- DGAT1 (diacylglycerol O-acyltransferase 1)
- DGAT2 (diacylglycerol O-acyltransferase 2)
- LIPA (lipase A, lysosomal acid type)
- LIPC (lipase C, hepatic type)
- LIPE (lipase E, hormone sensitive type)
- LIPF (lipase F, gastric type)
- LIPG (lipase G, endothelial type)
- LPL (lipoprotein lipase)
- MGLL (monoglyceride lipase)
- MOGAT1 (monoacylglycerol O-acyltransferase 1)
- MOGAT2 (monoacylglycerol O-acyltransferase 2)
- MOGAT3 (monoacylglycerol O-acyltransferase 3)
- MTTP (microsomal triglyceride transfer protein)
- P4HB (prolyl 4-hydroxylase subunit beta)
- PLB1 (phospholipase B1)
- PNLIP (pancreatic lipase)
- PNLIPRP1 (pancreatic lipase related protein 1)
- PNLIPRP2 (pancreatic lipase related protein 2 (gene/pseudogene))
- PNPLA3 (patatin like domain 3, 1-acylglycerol-3-phosphate O-acyltransferase)
- PNPLA4 (patatin like domain 4, phospholipase and triacylglycerol lipase)
- SLC27A1 (solute carrier family 27 member 1)

Link: http://www.hmdb.ca/metabolites/HMDB53816
